Organism: Mus musculus
Source: Mouse Genome Informatics, Mammalian Phenotype annotations of single-gene genotypes

Genes whose perturbation gives this phenotype (3):
- Il33 (interleukin 33): Il33<tm1Aki>/Il33<tm1Aki> PMID:22331917
- Serpinb3a (serine (or cysteine) peptidase inhibitor, clade B (ovalbumin), member 3A): Serpinb3a<tm1Gsil>/Serpinb3a<tm1Gsil> PMID:21126757
- Fpr2 (formyl peptide receptor 2): Fpr2<tm1.2Jimw>/Fpr2<tm1.2Jimw> PMID:20200280

Further genes annotated to more specific terms (1):
Spdef

Phenotype: decreased respiratory mucosa goblet cell number
reduced number of the cells of the respiratory epithelial lining that produce and secrete mucins
Identifier: MP:0010862
Parent terms: is a abnormal respiratory mucosa goblet cell morphology
Child terms with annotated genes: absent respiratory mucosa goblet cells (1)
